# GRACILE syndrome

Organism: Xenopus laevis
Source: Alliance of Genome Resources disease annotations
Evidence codes: IEA electronic annotation

A mitochondrial disorder characterized by fetal growth restriction, aminoaciduria, cholestasis, iron overload, lactocidosis, and early death that has material basis in homozygous or compound heterozygous mutation in the BCS1L gene on chromosome 2q35.

Associated genes (1):
- bcs1l.L (BCS1 homolog, ubiquinol-cytochrome c reductase complex chaperone L homeolog): implicated via orthology, IEA based on BCS1L (Hsa)

Identifier: DOID:0111455
Synonyms: Fellman disease; Fellman syndrome; Finnish lactic acidosis with hepatic hemosiderosis; Finnish Lethal Neonatal Metabolic Syndrome; FLNMS; growth delay-aminoaciduria-cholestasis-iron overload-lactic acidosis-early death syndrome
Parent terms: is a autosomal recessive disease; is a hemosiderosis; is a cholestasis; is a syndrome; is a lactic acidosis; is a mitochondrial metabolism disease; is a Renal Aminoacidurias; is a Fetal Growth Retardation
